Organism: Homo sapiens
Source: Enrichr library BioPlex 2017
Set type: proteins that physically interact with the named protein or belong to its complex
Resource: http://bioplex.hms.harvard.edu/

Genes (35):
CAPZA1, CAPZA2, CAPZB, CENPV, DDX31, DDX51, DOK2, FLNC, FTSJ3, FXR1, GLYR1, GTPBP10, GTPBP2, KBTBD7, MYBBP1A, NLE1, NMNAT1, NOC2L, NOC3L, NVL, PDCD11, PPAN-P2RY11, RPL26L1, RPL3, RPL5,
SDAD1, SEC24D, SPTY2D1, STAU1, SUPT5H, TRMT1L, UBA6, URB1, USP7, WDR45B

Gene set: PLEKHO1
